Disease: bile duct adenocarcinoma
Species: Danio rerio
Database: Alliance of Genome Resources disease annotations
Description: A bile duct carcinoma that derives from epithelial cells of glandular origin.
Identifier: DOID:4896
Parent terms: is a adenocarcinoma; is a bile duct carcinoma
Child terms with annotated genes: extrahepatic bile duct adenocarcinoma (6); cholangiocarcinoma (164)
Evidence codes: IEA electronic annotation

Associated genes (1):
- slc7a5 (solute carrier family 7 member 5): marker via orthology, IEA based on SLC7A5 (Hsa)

Further genes annotated to more specific terms (163):
abcc2, adrb2a, adrb2b, alox5a, alox5b.1, alox5b.2, alox5b.3, anxa2a, anxa2b, apc, apoa1a, apoa1b, arid1aa, arid1ab, asph, atg101, bap1, becn1, braf, cdkn2, cycsa, cycsb, dre-mir-152, dre-mir-21-1, dre-mir-21-2,
epoa, epob, epor, eslec, ezh2, fas, faslg, fgf2, foxp3a, foxp3b, fscn1a, fscn1b, gata6, gnas, gstm.1, gstm.2, gstp1.1, gstp1.2, hdac6, hgfa, hgfb, hsp90aa1.1, hsp90aa1.2, hsp90ab1, idh1,
idh2, il4r.1, il6, ins, insb, kita, kitb, kmt2ca, kmt2cb, kras, krt5, krt8, lcn15, lectin, lrp1ba, lrp1bb, mdm2, met, mgmt, mir200b, mki67, mmp2, mmp9, mthfr, muc2.1,
muc5d, ncam1a, ncam1b, nos2a, nos2b, notch1a, notch1b, nr1h4, ogg1, osbp2a, osbp2b, osbpl7, panx2, pawr, pbrm1, pbrm1l, pir, ppiaa, ppiab, ppifa, ppp3ca, ppp3cb, prex2, prrg4, prss1,
prss56, ptena, ptenb, ptgdsa, ptgdsb.2, ptgs2a, ptgs2b, rac1a, rac1b, rassf8b, runx1, runx3, si:busm1-57f23.1, si:ch211-125e6.11, si:ch211-125e6.14, si:ch211-125e6.5, si:ch211-196f2.3, si:dkey-241l7.2, si:dkey-241l7.3, si:dkey-241l7.4, si:dkey-241l7.5, si:dkey-241l7.6, si:dkey-78a14.4, si:dkey-78a14.5, si:rp71-1f1.5,
slc4a4a, slc4a4b, slc60a1a, slc60a1b, smad4a, smad4b, socs3a, socs3b, sox17, sox2, tep1, tgfb1a, tgfb1b, tgfbr2a, tgfbr2b, thbs1a, thbs1b, tnca, tncb, tnfaip3, ttr, ugt1a4, ugt1a5, ugt1b1, ugt1b2,
ugt1b3, ugt1b4, ugt1b5, ugt1b7, wdhd1, wnt9a, xpo1a, xpo1b, zgc:101040, zgc:103601, zgc:153704, zgc:158846, zgc:172053
